Organism: Homo sapiens
Source: ChEA3 tissue library, all tissues
Content: genes co-expressed with the factor in samples of this tissue

Co-expressed genes (300):
DLX3, NECTIN4, PARD6B, IGHV3-48, GRHL2, PAX6, IGLV3-19, GCM1, TUFT1, TOMM70, AC138744.2, EAF1, EMP2, EFNA1, SAT1, AADACL2, RAP2B, ZNF217, TRPS1, KRT77, GAN, SKA2, GRHL1, BPIFC, BRWD1,
ATP6V1B1, TKTL1, LRRC1, EPPK1, RAB25, HS6ST3, SP6, CDH1, OVOL1, CD9, WEE1, HYCC2, GATA3, IQCK, IQANK1, AC008686.1, CPA6, PROM2, CCT7P1, ASAP1, PERP, DLG5, ESRP2, SNX25, TFAP2A,
KIF25, CLDN4, PSMB3, KRT18, GJA1, ARHGAP8, KIAA1217, DSG1, RP5-1073F15.1, RP11-804H8.5, GLTP, EFCAB7, TRA2A, BCL10, VGLL1, SYT12, SLC39A11, RAB3D, MSX2, TMPRSS13, SDC4, ZNF695, RDH10, ARK2C, TTL,
SOX9, SERPINB13, ESRP1, XAGE2, KRT8, ALDH3B2, MYO5C, RP11-508N12.3, BAG3, ARHGEF10, EPN3, HOXC13, ATOSA, BRIP1, RP11-93I21.2, TOB1, OCLN, DNMT3L, RP11-680L20.1, FKBP9P1, AP002962.1, PHB1P5, RC3H1, VDAC1P8, EZR,
SACK1B, IQGAP3, RP11-739N20.3, AC007040.11, UGCG, ARID4B, FANCD2, ELF3, VTCN1, RP11-329N22.2, PRSS8, CFAP251, CAPNS2, NCOA3, PLEKHF2, DNAJC15, TFF1, MGP, TMTC3, MAS1, TRIM37, NCCRP1, MMP21, ARID2, SALL4,
ADNP, LYSMD1, B4GALT1, KPLCE, PSMD6, FAM25G, RPS6KB1, PRELID3B, BAG4, TIAL1, CREB3L4, OR6R2P, MMS22L, PER2, PCMTD1, NLRP2, CCNE1, CPEB1, TACSTD2, DSC3, CYP4Z1, RP11-354K4.1, CLEC2A, DSP, CSF2RA,
TINCR, SPINT1, RP11-113K21.1, PPWD1, C6orf132, ZNF578, CTC-260E6.12, AL049758.2, LBP, TLE1, AP1M2, IRX5, KRT19, BICD2, ANXA8, FZD5, BARD1, RP5-928E24.4, RP11-29O13.1, IBA57, XAGE3, SCML2P1, TRIM45, ZBTB10, ARHGEF35,
STARD10, BCAS3, FOXA1, PTGFRN, CYP4Z2P, COX6C, ABCA12, XBP1, FAM120B, ANKRD36C, OSER1, ALDH7A1P1, PGAM1P7, RP11-113D6.10, LYPD3, MUC15, KCTD3, STRN3, LCE1E, RPL23, GJD4, JUP, KLRG2, PSMB4, NOVA2,
ERBB3, SULT1A1, NCOA7, F11R, MAL2, MRPL45, KIAA1549L, RB1CC1, ANXA8L1, BARX2, SLC39A6, COG8, AHCYP2, ZFX, NELFCD, MIDEAS, ALG10B, CHORDC1, XG, LRATD2, GLI3, SACK1H, GPATCH2, C11orf52, OR2A4,
ENDOU, SLC25A5, PDCD4, GRAMD2A, GGCT, UBE2FP1, RP11-43P5.1, RP3-419C19.3, CYP4F23P, MEMO1, HSD17B7, FAM171B, FEM1A, CDKL1, ATF6, GALNT6, ZNF750, EEIG2, BCLAF1, CDC42BPG, MEX3D, CTSV, CYB561, IGSF3, SPTSSB,
CTTN, NDST4, IL1RAPL1, NPY1R, FAM234B, RP11-544M22.13, FMR1, EIF1AD, VAV3, KBTBD7, RP11-744K17.8, AC007919.19, SYCP2, STS, P2RY6, ZNF493, IL20, VSIG10, GLYATL2, PRDX2P3, RP11-358L22.2, RP11-686G8.1, KLF5, TRIML2, SRGAP2B,
POU2F3, KRT80, TMEM45A, EXOSC6, AIF1L, AGO1, GPR35, HOXC11, PLAG1, SLC12A2, ANXA9, TPD52L1, AC002429.5, MLPH, H4C15, CCNJ, SLC9A2, FLCN, SDR16C5, ZNF2, TRIM33, ARHGAP19-SLIT1, CSTA, SYTL2, TBL1XR1

Transcription factor: TFAP2C (transcription factor AP-2 gamma)
